microRNA set: GBA2
Species: Homo sapiens
Database: miEAA, NPInter mature

microRNAs (33):
hsa-miR-103b, hsa-miR-1226-3p, hsa-miR-1262, hsa-miR-1266-5p, hsa-miR-1275, hsa-miR-1291, hsa-miR-1293, hsa-miR-146b-3p, hsa-miR-185-3p, hsa-miR-1914-3p, hsa-miR-2113, hsa-miR-219a-1-3p, hsa-miR-24-2-5p, hsa-miR-296-3p, hsa-miR-3142, hsa-miR-3154, hsa-miR-3165, hsa-miR-3173-3p, hsa-miR-3179, hsa-miR-3185, hsa-miR-3202, hsa-miR-328-3p, hsa-miR-339-3p, hsa-miR-363-3p, hsa-miR-367-3p,
hsa-miR-4271, hsa-miR-4306, hsa-miR-455-3p, hsa-miR-4782-3p, hsa-miR-608, hsa-miR-665, hsa-miR-6766-3p, hsa-miR-874-3p
